PHLORACETOPHENONE
Homo sapiens, Probes & Drugs

Targets (4):
- CYP3A4 (cytochrome P450 family 3 subfamily A member 4): biochemical pActivity 5.5
- HPGD (15-hydroxyprostaglandin dehydrogenase): biochemical pActivity 4.9
- KMT2A (lysine methyltransferase 2A): biochemical pActivity 4.7
- MEN1 (menin 1): biochemical pActivity 4.7
